USF1 myocyte mm9
Mus musculus, Enrichr library ENCODE TF ChIP-seq 2015

Set type: target genes near binding peaks of a transcription factor in ChIP experiments
Resource: http://genome.ucsc.edu/ENCODE/downloads.html

Genes (1999):
0610009L18Rik, 0610040F04Rik, 1110002L01Rik, 1110019D14Rik, 1110038B12Rik, 1110059E24Rik, 1500015A07Rik, 1600020E01Rik, 1700003F12Rik, 1700012D01Rik, 1700061I17Rik, 1700084E18Rik, 1700105P06Rik, 1700113A16Rik, 1810062G17Rik, 2210016L21Rik, 2310010J17Rik, 2310022A10Rik, 2310043L19Rik, 2610005L07Rik, 2700049A03Rik, 2810408I11Rik, 2810442N19Rik, 3110009E18Rik, 3110045C21Rik,
4833418N02Rik, 4921536K21Rik, 4930404I05Rik, 4930413G21Rik, 4930455D15Rik, 4930467K11Rik, 4930507D05Rik, 4930528A17Rik, 4930556M19Rik, 4930579G24Rik, 4930581F22Rik, 4931406H21Rik, 4931408D14Rik, 4931440J10Rik, 4933412O06Rik, 4933430I17Rik, 5730420D15Rik, 5830416I19Rik, 6230400D17Rik, 6430548M08Rik, 6530402F18Rik, 8430429K09Rik, 9130401M01Rik, 9330020H09Rik, 9330111N05Rik,
9430038I01Rik, A430005L14Rik, A730008H23Rik, A830052D11Rik, A930005H10Rik, A930007I19Rik, AA465934, Aars1, Aatf, Abca1, Abca8b, Abcb6, Abcf1, Abhd10, Abhd11, Abhd17b, Abracl, Acaa2, Acap2, Acat1, Acd, Acot6, Acox1, Acsf2, Acta2,
Actg1, Actn1, Acy1, Adam10, Adamts6, Adar, Adck1, Adcy7, Adh5, Adhfe1, Adissp, Adnp, Adnp2, Afdn, Aff4, Afg1l, Agtrap, Ahcyl2, Ahr, AI316807, AI413582, AI462493, AI846148, Aip, Ak8,
Akap10, Akap11, Akr1b1, Akr7a5, Akt1s1, Alad, Aldh1l2, Aldh2, Aldh3a2, Aldh6a1, Alg1, Alg3, Alkbh5, Alkbh7, Aloxe3, Amdhd2, Ammecr1l, Ampd2, Anapc13, Anapc15, Angpt1, Angptl2, Ankhd1, Ankrd12, Ankrd16,
Anln, Anxa5, Anxa6, Ap1g1, Ap1s2, Ap2m1, Ap3d1, Ap4m1, Ap5s1, Ap5z1, Apex1, App, Aqp5, Arap1, Arf2, Arf6, Arfgef2, Arfrp1, Arglu1, Arhgap1, Arhgap12, Arhgap23, Arhgap35, Arhgef10, Arl2,
Arl5b, Arl8b, Armc1, Armc9, Armcx1, Armcx2, Armcx3, Armcx6, Arpc5, Art3, Arv1, Asb2, Aspscr1, Asxl2, Atf1, Atf2, Atf4, Atf6b, Atf7ip, Atg10, Atg14, Atg2b, Atg3, Atg5, Atic,
Atm, Atosa, Atp13a3, Atp2b1, Atp5f1a, Atp5mc1, Atp5mg, Atp5pb, Atp6v0b, Atp6v0c, Atp6v0c-ps2, Atp6v0d1, Atp6v0e, Atp6v1a, Atp6v1c1, Atp6v1d, Atp6v1f, Atp6v1g1, Atp6v1h, Atp7a, Atp8b3, Atpaf2, Atraid, Atxn2, Atxn3,
Aurka, Avl9, Avpi1, AW549877, AY074887, B230217C12Rik, B230217O12Rik, B330016D10Rik, B3galt6, B3gat3, B3gnt9, B930059L03Rik, B9d1, Babam2, Bag2, Bax, Bbs7, Bbs9, BC024139, BC024978, BC027231, BC048403, BC048644, BC068281, Bcas2,
Bcas3, Bccip, Bckdha, Bcl6, Bcl7c, Bcs1l, Bdh2, Bhlhe40, Blnk, Bloc1s1, Bloc1s3, Bmp2k, Bnip1, Bnip3l, Bptf, Brat1, Brca1, Brd2, Brf2, Bsg, Bst2, Btbd7, Btbd8, Btf3l4, C030006K11Rik,
C030037D09Rik, C130036L24Rik, C1qbp, C1qtnf2, C1qtnf6, C330013E15Rik, C87436, C9orf72, Ca14, Cacul1, Cahm, Calcoco1, Calr, Camk2d, Camkk1, Camta1, Cand1, Canx, Capn10, Carf, Carmn, Cbx5, Cbx6, Cc2d1b, Ccar1,
Ccdc126, Ccdc142, Ccdc150, Ccdc163, Ccdc167, Ccdc191, Ccdc22, Ccdc43, Ccdc47, Ccdc61, Ccdc86, Ccdc9, Ccdc91, Ccm2, Ccn4, Ccng2, Ccnh, Ccnk, Ccnt1, Ccnyl1, Cct3, Cd164, Cd2bp2, Cd63, Cdc25a,
Cdca2, Cdip1, Cdk20, Cdk4, Cdk5rap3, Cdk7, Cdkn2c, Cdv3, Cebpz, Celf1, Cenpc1, Cenpp, Cep120, Cep162, Cep164, Cep57, Cep63, Cep95, Cep97, Cerox1, Cers6, Cetn3, Cfap119, Cfap20, Cfap52,
Cfap57, Cfap74, Cfap97d2, Cfdp1, Cflar, Chac1, Chaf1a, Chaf1b, Chchd1, Chchd3, Chchd4, Chek2, Chic1, Chid1, Chit1, Chlsn, Chm, Chpf2, Chrna1, Chsy1, Ciao1, Ciart, Cib1, Cipc, Cisd2,
Clca1, Clcn6, Clcn7, Clmb, Cln3, Cln5, Clns1a, Clpp, Clta, Cltc, Cluh, Cmip, Cmtm3, Cnbd2, Cndp2, Cnksr3, Cnnm2, Cnot1, Cnot4, Cnppd1, Cnpy2, Cnpy3, Cnr1, Coa7, Commd10,
Commd3, Commd4, Commd8, Commd9, Comtd1, Coprs, Cops7a, Copz1, Coq10b, Coq4, Coq7, Coq8a, Coro1b, Coro7, Cox5a, Cpeb2, Cpq, Cpsf3, Cpt1a, Crat, Creb5, Crebrf, Cry1, Cs, Csf1,
Cstb, Cstf1, Ctdp1, Ctif, Ctnna3, Ctns, Ctsa, Ctsb, Ctsd, Cuedc2, Cul3, Cul5, Cuta, Cwc25, Cwf19l2, Cxcl1, Cyp27a1, Cyp2j6, Cyp4f17, Cytip, Cyth3, D030028A08Rik, D6Ertd527e, D8Ertd738e, Dact3,
Dazap1, Dazap2, Dbi, Dbp, Dcaf11, Dcaf13, Dcaf7, Dclk1, Dcph1, Dcps, Dctn2, Dctn4, Dcun1d1, Dcxr, Ddias, Ddit3, Ddt, Ddx11, Ddx39a, Ddx39b, Ddx3x, Ddx42, Ddx5, Ddx55, Ddx56,
Degs1, Dennd6a, Depdc1a, Depdc1b, Depdc7, Derl1, Derl2, Dgat1, Dgat2, Dhps, Dhx29, Dhx33, Dhx35, Dhx9, Diaph1, Diaph2, Dip2b, Dleu2, Dlg1, Dlx2, Dmac2, Dnaaf1, Dnaaf10, Dnaaf19, Dnajb11,
Dnajb9, Dnajc13, Dnajc16, Dnajc27, Dnajc8, Dnase2a, Dnpep, Dnph1, Dohh, Dok4, Dolk, Dpagt1, Dph1, Dph3, Dph5, Dpm2, Dpp7, Drc3, Drg2, Dsn1, Dthd1, Dtnbp1, Dtx3, Dtx3l, Dtymk,
Dusp1, Dusp18, Dusp3, Dusp4, Dusp7, Dvl2, Dxz4, Dym, Dync1h1, Dynlt2b, Dyrk1a, Dyrk1b, E130102H24Rik, E130304I02Rik, E130317F20Rik, E2f1, E2f3, Eaf2, Ears2, Ebna1bp2, Ece2, Eda2r, Eef1g, Eef2, Eef2k,
Eftud2, Egln2, Egr2, Ehmt2, Eif1, Eif2a, Eif2b5, Eif2s1, Eif3a, Eif3b, Eif3f, Eif4a1, Eif4b, Eif4e, Eif4g1, Eif4h, Eif5a, Eif5a2, Eif5b, Elmod2, Elovl4, Elovl5, Eme1, Eml4, Emsy,
En1, Enc1, Enkur, Enoph1, Enox2, Entpd4, Epb41, Epg5, Ephx1, Eps15l1, Erap1, Ercc6l, Espl1, Esr2, Esrra, Esyt1, Etf1, Etfdh, Exo5, Exoc1, Exosc1, Exosc4, Exosc5, Ext2, Extl2,
F420014N23Rik, F930015N05Rik, Fadd, Fads1, Faf1, Fahd1, Fam107b, Fam117a, Fam13b, Fam168b, Fam171b, Fam174c, Fam180a, Fam20c, Fam50a, Fam91a1, Fastkd2, Faxc, Fbh1, Fbl, Fbxl2, Fbxl5, Fbxo10, Fbxo25, Fbxo33,
Fbxo5, Fbxo7, Fbxw4, Fcgrt, Fdps, Fdx2, Fen1, Ferry3, Fhip2a, Fig4, Firre, Fkbp11, Fkbp5, Fkbp9, Flcn, Fmr1, Fmr1os, Fn3k, Fndc3b, Fnip1, Foxd1, Foxj3, Foxk2, Foxm1, Foxp4,
Foxred2, Fras1, Fsaf1, Ftl1, Fubp3, Fuca2, Fzd7, G6pc3, Gaa, Gabarap, Gadd45b, Gadd45g, Galk1, Galns, Gapdh, Garem1, Gas5, Gata4, Gatb, Gba1, Gcat, Gcc2, Gcsh, Gdpgp1, Gem,
Get3, Get4, Gfus, Gga2, Gid4, Gigyf2, Gipc1, Git2, Gk, Gla, Glb1, Glmp, Glrx2, Glyr1, Gm10052, Gm10390, Gm10432, Gm10516, Gm12191, Gm13363, Gm14379, Gm15408, Gm15787, Gm16062, Gm16677,
Gm16853, Gm16894, Gm19434, Gm19619, Gm20324, Gm2093, Gm3086, Gm3230, Gm5113, Gm5643, Gm6644, Gm6793, Gm7008, Gmfb, Gna13, Gnai2, Gnb2, Gnl3, Gnl3l, Gnpat, Gnpda1, Gnptg, Gns, Golga2, Golga3,
Gorasp1, Got1, Got2, Gpalpp1, Gpatch3, Gpr137c, Gpr39, Gps2, Gpsm2, Gpx1, Gramd2b, Gramd4, Grn, Grpel2, Gskip, Gstm1, Gtf2a1, Gtf2f1, Gtf2h1, Gtf2h5, Gtf2ird1, Gtf2ird2, Gtf3c6, Gtpbp2, Gucd1,
Gusb, Gyg1, H2-DMa, H2ac12, H2ac25, H2az1, H2bc12, H2bc26, H4c14, Hacl2, Hagh, Hapstr1, Haus6, Hbp1, Hbq1a, Hcfc1r1, Hcfc2, Hdac5, Hdgf, Hdlbp, Hectd3, Helq, Herc1, Herpud2, Hexa,
Hexd, Hif1a, Hjurp, Hk2, Hmg20a, Hmga2-ps1, Hmgcl, Hmgn1, Hmgn2, Hmox1, Hnrnpa1, Hnrnpa3, Hnrnpd, Hnrnpdl, Hnrnph2, Hnrnph3, Hnrnpk, Hnrnpm, Hoga1, Hook2, Hoxa1, Hoxa11, Hoxa11os, Hoxa3, Hoxa4,
Hoxa7, Hoxb7, Hoxc10, Hoxc11, Hoxc12, Hoxc13, Hoxc4, Hoxc5, Hoxc6, Hps1, Hps3, Hps5, Hps6, Hs2st1, Hsbp1, Hscb, Hsd17b7, Hsdl1, Hsf2, Hspa12a, Hspa9, Hspbap1, Hsph1, Hycc2, Idh1,
Idua, Ier3ip1, Ier5, Ifi27, Ifi30, Ifrd1, Ift88, Igf2bp2, Igf2r, Il1r2, Il3ra, Il6ra, Ildr2, Ilf3, Immt, Imp4, Impdh2, Insig1, Ints6, Ints6l, Intu, Ip6k1, Ipo13, Ipo4, Ipo7,
Iqgap3, Irak1bp1, Irak4, Irf9, Irgm1, Irs1, Irs2, Itgb1bp1, Itgb7, Josd1, Jtb, Kansl1, Kansl1l, Kat14, Kat5, Kat6a, Kat7, Elk1, Kctd9, Kdm3a, Kdm3b, Kdm4b, Kdm6a, Khdrbs1, Khk,
Khsrp, Kidins220, Kif11, Kif20b, Kif5b, Klf10, Klf16, Klf3, Klf6, Klf9, Klhl20, Klhl22, Klhl24, Klhl28, Klhl30, Kpna6, Kpnb1, Krr1, Krt80, Krtcap2, Ktn1, Lactb2, Lama5, Lamp1, Lamtor1,
Lamtor2, Lamtor4, Lamtor5, Lap3, Laptm4a, Laptm4b, Larp1, Lats2, Lgals3bp, Lgals9, Lgmn, Lhfpl7, Lig3, Lima1, Lin28b, Lin52, Lin54, Lipe, Lipg, Lipn, Litaf, Lmbrd1, Lmbrd2, Lmln, Lmnb1,
Lmtk2, LOC100504608, Lonp1, Lonrf1, Lonrf3, Lpin2, Lpin3, Lrfn4, Lrig2, Lrig3, Lrpprc, Lrrc39, Lrrc58, Lrrc8a, Lrrn4cl, Lsm4, Ltap1, Ly96, Lztfl1, Lzts2, M6pr, Maf1, Maff, Mafg, Magt1,
Man2c1, Manf, Map1lc3b, Map2k1, Map2k2, Map2k3, Map2k3os, Mapk12, Mapk3, Mapre1, Mapre2, Marchf8, Marf1, Mast2, Matr3, Max, Mbd1, Pcm1, Mbd5, Mbd6, Mbtd1, Mccc1, Mccc1os, Mccc2, Mcm2, Mcm7,
Mcm8, Mcoln1, Mcph1, Mcrip1, Mcts2, Mdh1b, Med11, Med13, Med17, Med28, Megf9, Men1, Mepce, Metap1, Metap1d, Mettl1, Mettl13, Mettl17, Mettl27, Mex3d, Mff, Mfhas1, Mfsd1, Mfsd11, Micos13,
Micu1, Mief2, Mien1, Mindy2, Mink1, Mir1893, Mir1931, Mir1938, Mir1941, Mir1956, Mir199a-1, Mir22, Mir22hg, Mir3100, Mir3109, Mir320, Mir339, Mir484, Mir5100, Mir615, Mir707, Mir762, Mis12, Mitd1, Mitf,
Mknk1, Mlx, Mlxip, Mmachc, Mnt, Mob1b, Mgat1, Morc2a, Mospd1, Mpv17, Mrgpre, Mrm1, Mrpl2, Mrpl23, Mrpl27, Mrpl30, Mrpl36, Mrpl41, Mrpl43, Mrpl45, Mrps18a, Mrps18b, Mrps18c, Mms19, Ms4a10,
Msantd2, Msi2, Msmo1, Msto1, Mt1, Mt2, Mtch1, Psap, Mtch2, Mtdh, Mterf3, Mtfr1l, Mthfd1, Mthfr, Mtrex, Mtss2, Mttp, Mtx3, Mul1, Mvb12a, Mxd3, Mxd4, Mybbp1a, Mydgf, Myef2, Myl12a,
Mymk, Myo9a, Mzt2, Naa40, Naa50, Nab2, Nagk, Naglu, Nagpa, Nanp, Napa, Napepld, Narf, Nat10, Nat8f1, Natd1, Nbn, Nbr1, Ncbp3, Nceh1, Ndel1, Ndufa7, Ndufaf7, Ndufb3, Ndufs8,
Nek2, Neu1, Neurl1a, Neurl2, Nfatc3, Nfkbib, Nfx1, Nhp2, Nit1, Nle1, Nme1, Nme2, Nme6, Nmnat3, Nmrk2, Nnt, Nol11, Nol4, Nol6, Nol8, Nop10, Nop2, Nop56, Npat, Npcd,
Npm1, Nptn, Nr1d1, Nr3c2, Nr6a1, Nras, Nrbf2, Nrdc, Nsmce2, Nsun6, Nuak2, Nucleolin, Nudcd3, Nudt9, Nufip1, Nup188, Nup50, Nup54, Nup93, Nupr1, Lnpk, Odad3, Odf2, Ogdhl, Ogfod2,
Ogfod3, Orai2, Orai3, Orc4, Orc6, Ormdl3, Osbp, Osbpl1a, Osbpl2, Osbpl8, Oser1, Osgep, Ostm1, Otos, Otud1, Otud3, Oxnad1, P2rx4, Pabpc1, Paics, Pak1ip1, Pank3, Pard6a, Parp1, Parp2,
Parp3, Parp6, Patl1, Paxip1, Pbdc1, Pbld2, Pbrm1, Pbxip1, Pcbp1, Pcdhgb8, Pced1a, Pcgf2, Pcna, Pcx, Pcyox1l, Pdcd2, Pdcd2l, Pdcd6ip, Pdgfrb, Pdk2, Pdp2, Pdxdc1, Pdxk, Peak1, Pecr,
Pelp1, Pepd, Per1, Pes1, Pet117, Pex10, Pfdn2, Pgd, Pgm2, Pgrmc2, Phb1, Phc2, Phc3, Phf12, Phf20, Phf20l1, Pi4k2a, Pi4ka, Pias2, Pias4, Picalm, Pierce1, Pigp, Pikfyve, Pip4k2c,
Pip4p1, Pip5k1a, Pip5k1c, Pitrm1, Pitx3, Pkn1, Pkn2, Pla1a, Pla2g12a, Pla2g2e, Pla2g4a, Pla2g6, Platr22, Plaur, Plbd2, Plcxd2, Pld3, Plekhg5, Plekhh3, Plekhm1, Plin2, Pltp, Pmf1, Pmm2, Pnisr,
Pno1, Pnpla7, Pnpo, Pogk, Poglut1, Poglut3, Poldip2, Pole3, Polg, Polr1g, Polr2h, Polr3a, Polr3c, Polr3d, Pop1, Pop7, Ppa1, Ppargc1a, Ppat, Ppcs, Ppfia4, Ppm1a, Ppm1l, Ppp1r10, Ppp1r14b,
Ppp1r14d, Ppp1r8, Ppp2r5c, Ppp3r1, Ppp4r1l-ps, Pprc1, Ppt1, Prcp, Prdx4, Prelid1, Prelid3a, Prkar1a, Prkar2b, Prkce, Prkcsh, Prkg1, Prmt2ip, Prmt3, Prorsd1, Prpf3, Prpf39, Prrc2c, Prss23, Prss32, Cap1,
Psenen, Psma4, Psmb10, Psmb3, Psmd9, Psme3, Psme3ip1, Psmg4, Ptbp1, Ptbp2, Ptch1, Ptdss1, Ptges2, Ptgr2, Ptgs2, Ptgs2os, Ptp4a1, Ptpa, Ptpdc1, Ptpn14, Ptpn23, Ptprs, Pus1, Pus7l, Pycr2,
Pycr3, Pyroxd1, Pyurf, Qdpr, Qki, Qsox2, Qtgal, Qtrt1, Qtrt2, R3hcc1, Rab10os, Rab11fip1, Rab20, Rab21, Rab22a, Rab24, Rab2a, Rab31, Rab34, Rab3gap2, Rab3il1, Rab5a, Rab5b, Rabep1, Rabgap1,
Rad50, Rad51ap1, Rad51b, Rad9a, Rai14, Ralb, Ralbp1, Ran, Ranbp2, Rapgef3, Rapsn, Rara, Rarg, Rbbp4, Rbbp6, Rbks, Rbm15, Rbm15b, Rbm19, Rbm25, Rbm3, Rbm3os, Rbm48, Rc3h2, Rcan1,
Rcbtb1, Rchy1, Rdh11, Reep3, Relb, Repin1, Retreg1, Retreg2, Rev1, Rex1bd, Rexo2, Rfesd, Rheb, Rhebl1, Rhno1, Rhobtb1, Ric1, Rida, Riok2, Rlim, Rmc1, Rmi1, Rmnd1, Rnaseh2b, Rnasek,
Rnasel, Rnf115, Rnf145, Rnf146, Rnf181, Rnf185, Rnf19b, Rnf227, Rnf40, Rnft2, Rnh1, Rnls, Rpa1, Rpl11, Rpl13a, Rpl18, Rpl19, Rpl23, Rpl23a, Rpl3, Rpl30, Rpl31, Rpl34, Rpl34-ps1, Rpl35,
Rpl8, Rplp1, Rplp2, Rpp38, Rpph1, Rps11, Rps19, Rps28, Rps6ka2, Rps6ka5, Rpusd2, Rpusd4, Rragc, Rreb1, Rrn3, Rrp7a, Rrp9, Rrs1, Rspry1, Rsrp1, Rsu1, Rtf2, Rubcn, Rufy1, Runx1,
Runx3, Rxylt1, S100a10, S100a4, S100a6, Sae1, Sars1, Sash1, Sbno1, Sc5d, Scaf1, Scamp3, Scand1, Scap, Scaper, Scarb2, Scarna17, Scd4, Scfd2, Scly, Sco2, Scrib, Scyl1, Sdad1, Sde2,
Sdf4, Sec11c, Sec23ip, Sec24a, Sec24c, Sec61a2, Sec62, Seh1l, Selenof, Selenoh, Selenok, Selenos, Selenow, Senp2, Senp8, Sephs2, Septin11, Septin2, Serac1, Serf2, Serinc1, Serp1, Sertad2, Sertad4, Sestd1,
Set, Setd3, Sf3b5, Sgms1, Sgms1os1, Sgo1, Sgsh, Sgsm2, Sgta, Sharpin, Shisa2, Shmt1, Shpk, Sik3, Sir2l1, Siral2, Sirt1, Sirt2, Sirt6, Skap2, Skp2, Slc10a3, Slc12a7, Slc16a1, Slc16a13,
Slc18a1, Rfc1, Slc20a1, Slc20a2, Slc23a2, Slc25a10, Slc25a14, Slc25a19, Slc25a26, Slc25a32, Slc25a33, Slc25a36, Slc25a44, Slc25a46, Slc26a11, Slc26a2, Slc30a5, Slc30a7, Slc31a2, Slc33a1, Slc33a2, Slc35a5, Slc35b1, Slc35b3, Slc35b4,
Slc35e3, Slc35e4, Slc35f6, Slc35h1, Slc36a1, Slc37a3, Slc38a1, Slc38a2, Slc38a6, Slc38a7, Slc39a10, Slc39a11, Slc39a8, Slc43a1, Slc49a4, Slc5a6, Slc60a2-ps2, Slc61a1, Slc66a1, Slc66a2, Slc68a1, Slc6a15, Slc7a5, Slf2, Smad2,
Smad6, Smad7, Smc3, Smcr8, Smdt1, Smim14, Smim30, Smndc1, Smpd3, Smyd4, Snap29, Snd1, Snhg15, Snhg7, Snn, Snora17, Snora21, Snord104, Snord110, Snord42b, Snord43, Snrnp25, Snrnp35, Snrpa, Snrpb,
Snrpd3, Snx16, Snx18, Snx2, Snx32, Snx8, Socs2, Socs5, Sord, Sox8, Spaca7, Spaca9, Spag7, Spag9, Spcs2, Specc1, Spg11, Spg21, Sphk1, Sphk2, Spns1, Sppl3, Spred3, Spring1, Spryd4,
Spryd7, Srd5a3, Srfbp1, Srm, Srp68, Srpk2, Srsf2, Srsf3, Ssc5d, St13, St3gal1, St3gal4, St3gal5, Stac3, Stam, Stam2, Stambpl1, Stamos, Stard13, Stat3, Steep1, Stk10, Stk11ip, Stk4, Stmn1,
Stmp1, Stt3a, Stt3b, Stub1, Stx4a, Stx6, Stx8, Sub1, Sugt1, Sumf1, Sumo3, Supt16, Supt3, Supv3l1, Surf1, Surf2, Suz12, Swap70, Swi5, Swsap1, Synj1, Synrg, Sypl1, Syt13, Tada1,
Taf12, Taf6l, Taf8, Tagln2, Tanc2, Tank, Tars1, Tasp1, Tatdn2, Tbc1d13, Tbc1d15, Tbc1d17, Tbc1d20, Tbc1d24, Tbc1d25, Tbc1d5, Tbccd1, Tbcel, Tbk1, Tbl2, Tbpl1, Tceal1, Tceal7, Tceal8, Tceal9,
Tcerg1, Tcn2, Tcof1, Tcp11l2, Tcte2, Tdg, Tdg-ps2, Tef, Telo2, Ten1, Tesk2, Tex10, Tex2, Tex50, Tfap4, Thap6, Thnsl1, Thoc6, Thrap3, Thumpd2, Thumpd3, Ticam1, Tigd2, Timm10, Timm44,
Timm8a1, Timm9, Tlcd3a, Tle3, Tlr4, Tlr6, Tm7sf3, Tm9sf4, Tma16, Tmc6, Tmco4, Tmed10, Tmed2, Tmeff2, Tmem11, Tmem126a, Tmem126b, Tmem127, Tmem131, Tmem132a, Tmem134, Tmem144, Tmem147, Tmem169, Tmem185b,
Tmem186, Tmem19, Tmem192, Tmem256, Tmem258, Tmem33, Tmem38b, Tmem43, Tmem47, Tmem86a, Tmem9, Tmem97, Tmppe, Tmprss9, Tmub1, Tnfaip3, Tnk2, Tnpo1, Tnpo2, Tnrc6c, Tob2, Togaram1, Tom1, Tom1l2, Tomm20,
Tomt, Top1, Top1mt, Top3a, Topors, Tpp1, Tpp2, Tprkb, Tpst2, Trappc2l, Trappc6a, Trappc8, Trim16, Trim25, Trim37, Trim46, Trim55, Trim63, Trim68, Trip6, Trmo, Trmt1, Trmt10a, Trmt5, Trmt6,
Trp53, Trp53inp1, Trpm7, Trub2, Tsacc, Tsc1, Tsc22d4, Tspyl1, Tsr1, Tsr2, Tsr3, Ttc13, Ttc21a, Ttc3, Ttc32, Ttc33, Ttc39a, Ttc7, Tti2, Ttll11, Tuba1b, Tubb5, Tug1, Twnk, Txlna,
Txlng, Txn2, Txndc12, Txndc16, Txndc5, Txndc9, Txnip, Tyms, Tzmp1, U2af1l4, U2af2, U2surp, Uap1l1, Uba6, Ubald1, Ubap2, Ubap2l, Ubb, Ube2b, Ube2d-ps, Ube2f, Ube2q1, Ube4b, Ubfd1, Ubn1,
Ubqln4, Ubr5, Ubtd1, Ubxn1, Ubxn11, Ubxn4, Ubxn6, Unc45b, Uqcc5, Uqcc6, Uqcrq, Urgcp, Urod, Uros, Uso1, Usp15, Usp16, Usp2, Usp27x, Usp28, Usp31, Usp32, Usp36, Usp38, Usp5,
Uspl1, Utp14a, Utp18, Utp20, Utp23, Uvrag, Vac14, Vapa, Vars1, Vat1, Vcp, Vdac1, Vdac2, Vgf, Vma12, Vma21, Vma22, Vps11, Vps16, Vps18, Vps26a, Vps26c, Vps33a, Vps35, Vps35l,
Vps37b, Vps37c, Vps41, Blm, Vps50, Vps8, Vti1b, Wars2, Washc1, Washc2, Washc4, Washc5, Wbp1l, Wbp2, Wdfy1, Wdr12, Wdr19, Wdr36, Wdr38, Wdr4, Wdr43, Wdr62, Wdr7, Wdr77, Wdr81, Wdr89,
Wdsub1, Wee1, Wipf2, Wipi1, Wls, Wwp2, Xpnpep3, Xpot, Xrn2, Xrra1, Xtbd1, Yaf2, Yap1, Ybx1, Ybx2, Ypel2, Ypel5, Ythdf1, Ywhab, Ywhag, Zbed3, Zbed6, Zbtb1, Zbtb10, Zbtb11,
Zbtb11os1, Zbtb21, Zbtb24, Zbtb25, Zbtb26, Zbtb40, Zbtb5, Zbtb8os, Zc2hc1c, Zc3h11a, Zc3h3, Zc3h4, Zcchc7, Zcwpw1, Zdhhc1, Zdhhc16, Zfas1, Zfp142, Zfp146, Zfp202, Zfp207, Pex1, Zfp292, Zfp317, Zfp318,
Zfp365, Zfp367, Zfp408, Zfp455, Zfp462, Zfp507, Zfp512, Zfp513, Zfp526, Zfp563, Zfp566, Zfp59, Zfp608, Zfp62, Zfp623, Zfp655, Zfp677, Zfp729a, Zfp747, Zfp764, Zfp788, Zfp800, Zfp809, Zfp820, Zfp84,
Zfp871, Zfp933, Zfp938, Zfp946, Zfp947, Zfp994, Zfp995, Zfr, Zfyve1, Zfyve26, Zgpat, Zhx2, Zmynd12, Zmynd8, Znfx1, Znrd2, Znrf2, Zswim4, Zswim8, Zyx, Zzz3
